Disease: BROWN SYNDROME
Species: Rattus norvegicus
Database: Rat Genome Database disease ontology annotations
Description: This disease is characterized by the inability to elevate the adducted eye actively or passively. There is less elevation deficit with the eye in midposition, and minimal or no deficit in abduction. Brown syndrome accounts for approximately 2% of strabismus cases. Ten percent of cases are bilateral, and left- and right-sided unilateral cases are equal in frequency.
Identifier: DOID:9002008
Synonyms: BRWNS
Parent terms: is a strabismus
Evidence codes: ISO sequence orthology

Genes annotated directly (5):
- Ift57 (intraflagellar transport 57): ISO from ClinVar PMID:25741868
- Mafb (MAF bZIP transcription factor B): ISO from ClinVar PMID:25741868
- Rnu4-2 (RNA, U4 small nuclear 2): ISO from ClinVar PMID:25741868
- Togaram1 (TOG array regulator of axonemal microtubules 1): ISO from ClinVar PMID:25741868
- Tubb4a (tubulin, beta 4A class IVa): ISO from ClinVar PMID:25741868
